Organism: Rattus norvegicus
Source: Rat Genome Database disease ontology annotations
Further genes annotated only to more specific terms: 381
Evidence codes: IDA direct assay; IEP expression pattern; IMP mutant phenotype; ISO sequence orthology

Genes annotated directly (42):
- Itgal (integrin subunit alpha L): treatment, IMP PMID:8773354
- Ccl3 (C-C motif chemokine ligand 3): IEP PMID:21370451
- Itga4 (integrin subunit alpha 4): treatment, IMP PMID:9773789
- Foxc2 (forkhead box C2): ISO PMID:15523639
- Lgals1 (galectin 1): ISO from CTD PMID:11044214
- Cxcr2 (C-X-C motif chemokine receptor 2): IMP PMID:11313419
- Ifng (interferon gamma): ISO PMID:22752353
- Col4a5 (collagen type IV alpha 5 chain): ISO from ClinVar PMID:25741868
- Fas (Fas cell surface death receptor): ISO from CTD PMID:26590112
- Lgals3 (galectin 3): ISO from CTD PMID:11044214
- Cyp2j4 (cytochrome P450, family 2, subfamily j, polypeptide 4): IMP PMID:25840911
- Agtr1a (angiotensin II receptor, type 1a): IMP PMID:12077487
- Lgals5 (galectin 5): ISO from CTD PMID:11044214
- Alb (albumin): ISO from CTD PMID:161594
- Ptk2 (protein tyrosine kinase 2): treatment, IDA PMID:25176084
- Mtor (mechanistic target of rapamycin kinase): ISO PMID:22696604
- Icam1 (intercellular adhesion molecule 1): treatment, IMP PMID:8773354
- Nos3 (nitric oxide synthase 3): susceptibility, ISO PMID:22895845
- Itgb2 (integrin subunit beta 2): treatment, IMP PMID:8773354
- Samd9 (sterile alpha motif domain containing 9): ISO from ClinVar PMID:25741868
- Casp8 (caspase 8): treatment, IEP PMID:28039298
- Ccr5 (C-C motif chemokine receptor 5): ISO from CTD PMID:26055553
- Ace (angiotensin I converting enzyme): susceptibility, ISO PMID:22895845
- mt-Atp8 (ATP synthase 8, mitochondrial): susceptibility, ISO PMID:19759059
- Ptk2b (protein tyrosine kinase 2 beta): treatment, IDA PMID:25176084
- Cyp1a1 (cytochrome P450, family 1, subfamily a, polypeptide 1): ISO PMID:21907489
- Il4 (interleukin 4): IEP PMID:7967345
- Bdkrb1 (bradykinin receptor B1): ISO PMID:18809736
- Ccnd2 (cyclin D2): IEP PMID:15654821
- Itgam (integrin subunit alpha M): ISO PMID:21900205
- Serpinb7 (serpin family B member 7): IEP PMID:11473647
- Lepr (leptin receptor): ISO from CTD PMID:29988851
- Cyp2j4em1Sage: IMP PMID:25840911
- Edn1 (endothelin 1): treatment, IEP PMID:9176845
- Ccl2 (C-C motif chemokine ligand 2): ISO PMID:24414608
- Snrpd1 (small nuclear ribonucleoprotein D1 polypeptide): IDA PMID:11771960
- Smad7 (SMAD family member 7): IEP PMID:11170839
- Fcgr3a (Fc gamma receptor 3A): ISO PMID:16520389
- Plau (plasminogen activator, urokinase): ISO from CTD PMID:12671112
- Smad6 (SMAD family member 6): IEP PMID:11170839
- Parp1 (poly (ADP-ribose) polymerase 1): ISO PMID:16461442
- Myo1e (myosin IE): ISO from ClinVar PMID:28492532

Disease: nephritis
A kidney disease that is characterized by an inflammation of the kidneys.
Identifier: DOID:10952
Synonyms: nephritides
Parent terms: is a kidney disease; is a Inflammation
Child terms with annotated genes: lupus nephritis (53); interstitial nephritis (48); Alport syndrome (16); pyelitis (22); glomerulonephritis (366); Hypertensive Nephropathy (17)
